Organism: Homo sapiens
Source: Human Reference Atlas ASCT+B tables
Organ: allen brain
References: Bakken, Trygve E et al. 2021. “Comparative Cellular Analysis of Motor Cortex in Human, Marmoset and Mouse.” Nature 598 (7879): 111–19. https://doi.org/10.1038/s41586-021-03465-8.; https://doi.org/10.1038/s41586-021-03465-8

Gene markers (3):
- EPB41L4A (erythrocyte membrane protein band 4.1 like 4A)
- SYT2 (synaptotagmin 2)
- SV2C (synaptic vesicle glycoprotein 2C)

Cell type: Exc L3 LAMP5 CARM1P1, allen brain
Located in: Primary motor cortex
